Set: PMC3806867-pone.0077232.s004.xlsx-VENNTURE Gene List DOWN-18
Species: Homo sapiens
Database: Enrichr library Rummagene signatures
Study: PMC3806867
Set type: gene sets mined from supplementary tables of open-access papers
Resource: https://rummagene.com/

Labelled down (140):
ABHD16A, ADAM15, ADAP1, AGPAT1, ALKBH7, ANAPC11, ANTKMT, AP1M2, AP1S1, APH1A, APRT, ATG9A, ATN1, ATP6V0B, AUP1, BSG, CALR, CCDC71, CHCHD5, CHPF, CLDN7, CLPTM1, CRB3, CTH, CTSZ,
CUTA, CYB561A3, DAG1, DOLK, DPM2, DXO, ECI1, EDF1, ELOVL1, ERGIC3, F11R, FASTK, FURIN, G6PC3, GFUS, GIT1, GLB1L2, HYAL2, HYOU1, ID1, IGFBP6, INHBB, KLK10, KLK5, KLK8,
KRT80, LPCAT3, MAG, MBOAT7, MCOLN1, MESP1, MICALL1, MIEN1, MRPL53, MRPS12, MST1R, MUL1, NAA38, NABP2, NDUFA11, NDUFA13, NDUFA3, NDUFB7, NECTIN2, NEU1, NFKBIB, NMB, NOTCH1, NTN1, NUP210,
ORAI1, OTUB1, P3H4, PCK2, PCNX3, PIGS, PLPP2, PLPPR2, PODXL2, POLR2I, POMGNT2, PORCN, PPP1CA, PRKCSH, PSMB8, PSMD3, PSMG4, PSORS1C2, PSPH, PTGES, PYCR1, RBM42, RFXANK, RHOD, RPP25L,
RPS28, SCARB1, SERINC2, SIGMAR1, SIL1, SLC16A3, SLC16A5, SLC29A1, SLC29A3, SLC2A6, SLC35A4, SLC39A1, SLC4A2, SLC52A1, SLC52A2, SLC6A8, SLC6A9, SLC8B1, SLPI, SNX8, SPNS1, SSR2, ST14, STEAP3, STRA6,
TAP1, TAP2, TECR, TINAGL1, TMED1, TMEM141, TMEM147, TMEM177, TMEM63A, TMEM79, TRAF4, TSPO, YIF1B, ZDHHC12, ZNRD2
